Organism: Homo sapiens
Source: Harmonizome dataset HMDB Metabolites of Enzymes
Set type: metabolite
Association: protein-metabolite associations by manual literature curation
Measurement: association by literature curation

Genes (34):
PNPLA4, PNLIPRP2, APOE, CPT2, APOA5, APOA4, MOGAT1, PNPLA3, APOC3, CES1, LIPE, APOA1, APOB, PLB1, PNLIPRP1, DGAT1, MTTP, CEL, LIPA, LPL, DGAT2, LIPG, SLC27A1, CPT1B, CPT1A,
MOGAT3, LIPC, CD36, MOGAT2, P4HB, PNLIP, CETP, MGLL, LIPF

Set: TG(20:0/20:3n6/14:1(9Z))
Link: http://www.hmdb.ca/metabolites/HMDB45948
